Disease: autosomal recessive spinocerebellar ataxia 22
Species: Mus musculus
Database: Alliance of Genome Resources disease annotations
Description: An autosomal recessive cerebellar ataxia that has material basis in homozygous or compound heterozygous mutation in the VWA3B gene on chromosome 2q11.2.
Identifier: DOID:0111614
Synonyms: SCAR22; VWA3B-RELATED CONDITION
Parent terms: is a autosomal recessive cerebellar ataxia
Evidence codes: IEA electronic annotation

Associated genes (1):
- Vwa3b (von Willebrand factor A domain containing 3B): implicated via orthology, IEA based on VWA3B (Hsa)
